GO term: immunological synapse
Species: Gallus gallus
Database: Gene Ontology annotations
Description: An area of close contact between a lymphocyte (T-, B-, or natural killer cell) and a target cell formed through the clustering of particular signaling and adhesion molecules and their associated membrane rafts on both the lymphocyte and the target cell and facilitating activation of the lymphocyte, transfer of membrane from the target cell to the lymphocyte, and in some situations killing of the target cell through release of secretory granules and/or death-pathway ligand-receptor interaction.
Identifier: GO:0001772
Synonyms: supramolecular activation cluster
Parent terms: is a cellular anatomical structure; part of plasma membrane
Aspect: cellular component
Evidence codes: IBA biological aspect of ancestor; IEA electronic annotation; ISS sequence or structural similarity

Genes annotated directly (7):
- LGALS3 (galectin 3): is active in, IBA | located in, IEA
- VAV3 (vav 3 guanine nucleotide exchange factor): part of, IEA
- ALCAM (activated leukocyte cell adhesion molecule): located in, IEA; ISS
- EZR (ezrin): colocalizes with, IEA
- STX11 (syntaxin 11): is active in, IEA
- PRKAR1A (protein kinase cAMP-dependent type I regulatory subunit alpha): colocalizes with, IEA
- CACFD1 (calcium channel flower domain containing 1): is active in, IEA

Genes annotated directly: located in, IEA (18):
ARHGDIA, CALHM6, CARD11, CD28, CD3E, CD81, CRTAM, DLG1, FYB2, LCK, MYH9, NPTN, PRKCQ, RHOH, SCRIB, SKAP1, SNX27, STOML2
